positive regulation of sphingolipid biosynthetic process
Saccharomyces cerevisiae S288C, Gene Ontology annotations

Any process that increases the rate, frequency or extent of sphingolipid biosynthesis. Sphingolipid biosynthesis is the chemical reactions and pathways resulting in the formation of sphingolipids, any of a class of lipids containing the long-chain amine diol sphingosine or a closely related base (a sphingoid).

Identifier: GO:0090154
Parent terms: is a positive regulation of lipid biosynthetic process; is a regulation of sphingolipid biosynthetic process
Regulates: positively regulates sphingolipid biosynthetic process
Aspect: biological process
Evidence codes: IGI genetic interaction; IMP mutant phenotype

Genes annotated directly (2):
- SWE1 (tyrosine protein kinase SWE1): involved in, IGI with YPK1, YPK2 PMID:26634277; IGI with ORM1, ORM2 PMID:26634277; IGI with TSC3 PMID:26634277; IMP PMID:26634277
- TSC3 (Tsc3p): involved in, IMP PMID:10713067; IMP PMID:23286903
